Organism: Drosophila melanogaster
Source: Alliance of Genome Resources disease annotations
Evidence codes: IEA electronic annotation

Associated genes (50):
- Spn28Dc (Serpin 28Dc): implicated via orthology, IEA based on SERPINA1 (Hsa)
- Spn88Eb (Serpin 88Eb): implicated via orthology, IEA based on SERPINA1 (Hsa)
- Spn28Da (Serpin 28Da): implicated via orthology, IEA based on SERPINA1 (Hsa)
- Spn53F (Serpin 53F): implicated via orthology, IEA based on SERPINA1 (Hsa)
- Cyp1 (Cyclophilin 1): implicated via orthology, IEA based on PPIA (Hsa)
- Octbeta1R (Octopamine beta1 receptor): implicated via orthology, IEA based on ADRB3 (Hsa)
- Spn42Dd (Serpin 42Dd): implicated via orthology, IEA based on SERPINA1 (Hsa)
- aph-1 (anterior pharynx defective 1): implicated via orthology, IEA based on APH1B (Hsa)
- Cyp303a1 (Cytochrome P450 303a1): implicated via orthology, IEA based on CYP2B6 (Hsa)
- tfc (triforce): implicated via orthology, IEA based on CD209 (Hsa)
- Mdr65 (Multi drug resistance 65): implicated via orthology, IEA based on ABCB1 (Hsa), Abcb1b (Rno) | marker via orthology, IEA based on ABCB1 (Hsa); IEA based on Abcb1b (Rno)
- Spn27A (Serpin 27A): implicated via orthology, IEA based on SERPINA1 (Hsa)
- Cyp18a1 (Cytochrome P450 18a1): implicated via orthology, IEA based on CYP2B6 (Hsa)
- Cyp305a1 (Cytochrome P450 305a1): implicated via orthology, IEA based on CYP2B6 (Hsa)
- Octbeta2R (Octopamine beta2 receptor): implicated via orthology, IEA based on ADRB3 (Hsa)
- Eph (Eph receptor tyrosine kinase): marker via orthology, IEA based on EPHB2 (Hsa)
- Spn28F (Serpin 28F): implicated via orthology, IEA based on SERPINA1 (Hsa)
- Spn38F (Serpin 38F): implicated via orthology, IEA based on SERPINA1 (Hsa)
- Appl (beta amyloid protein precursor-like): marker via orthology, IEA based on APP (Hsa)
- pix (pixie): implicated via orthology, IEA based on ABCE1 (Hsa)
- Octbeta3R (Octopamine beta3 receptor): implicated via orthology, IEA based on ADRB3 (Hsa)
- Cdk5 (Cyclin-dependent kinase 5): implicated via orthology, IEA based on Cdk5 (Rno)
- CG14866 (uncharacterized protein): implicated via orthology, IEA based on CD209 (Hsa)
- nec (necrotic): implicated via orthology, IEA based on SERPINA1 (Hsa)
- Mdr49 (Multi drug resistance 49): marker via orthology, IEA based on Abcb1b (Rno); IEA based on ABCB1 (Hsa) | implicated via orthology, IEA based on ABCB1 (Hsa), Abcb1b (Rno)
- Spn88Ea (Serpin 88Ea): implicated via orthology, IEA based on SERPINA1 (Hsa)
- fw (furrowed): marker via orthology, IEA based on SELP (Hsa)
- CG14507 (uncharacterized protein): implicated via orthology, IEA based on PLA2G2A (Hsa)
- Hasp (Hig-anchoring scaffold protein): marker via orthology, IEA based on CR2 (Hsa)
- Toll-9 (Toll-9): implicated via orthology, IEA based on TLR3 (Hsa)
- tefu (telomere fusion): marker via orthology, IEA based on ATM (Hsa)
- phtm (phantom): implicated via orthology, IEA based on CYP2B6 (Hsa)
- Hr96 (Hormone receptor-like in 96): implicated via orthology, IEA based on VDR (Hsa)
- Spn28Db (Serpin 28Db): implicated via orthology, IEA based on SERPINA1 (Hsa)
- lectin-24A (lectin-24A): implicated via orthology, IEA based on CD209 (Hsa)
- AstC-R2 (Allatostatin C receptor 2): marker via orthology, IEA based on Oprm1 (Rno)
- Spn47C (Serpin 47C): implicated via orthology, IEA based on SERPINA1 (Hsa)
- Marf (Mitochondrial assembly regulatory factor): marker via orthology, IEA based on MFN1 (Hsa)
- lectin-46Cb (lectin-46Cb): implicated via orthology, IEA based on CD209 (Hsa)
- Spn31A (Serpin 31A): implicated via orthology, IEA based on SERPINA1 (Hsa)
- Spn43Aa (Serpin 43Aa): implicated via orthology, IEA based on SERPINA1 (Hsa)
- Src64B (Src oncogene at 64B): implicated via orthology, IEA based on Lck (Rno)
- CG10226 (uncharacterized protein): marker via orthology, IEA based on ABCB1 (Hsa); IEA based on Abcb1b (Rno) | implicated via orthology, IEA based on ABCB1 (Hsa), Abcb1b (Rno)
- Sting (sting): marker via orthology, IEA based on STING1 (Hsa)
- lectin-24Db (lectin-24Db): implicated via orthology, IEA based on CLEC4M (Hsa)
- Spn28B (Serpin 28B): implicated via orthology, IEA based on SERPINA1 (Hsa)
- Mdr50 (Multi drug resistance 50): marker via orthology, IEA based on Abcb1b (Rno); IEA based on ABCB1 (Hsa) | implicated via orthology, IEA based on ABCB1 (Hsa), Abcb1b (Rno)
- Src42A (Src oncogene at 42A): implicated via orthology, IEA based on Lck (Rno)
- Spn55B (Serpin 55B): implicated via orthology, IEA based on SERPINA1 (Hsa)
- CG7768 (uncharacterized protein): implicated via orthology, IEA based on PPIA (Hsa)

Further genes annotated to more specific terms (2):
- RhoGAP92B (Rho GTPase activating protein at 92B)
- Xpd (Xeroderma pigmentosum D)

Disease: human immunodeficiency virus infectious disease
A viral infectious disease that results in destruction of immune system, leading to life-threatening opportunistic infections and cancers, has material basis in Human immunodeficiency virus 1 (Lentivirus humimdef1) or Human immunodeficiency virus 2 (Lentivirus humimdef2), which are transmitted by sexual contact, transmitted by transfer of blood, semen, vaginal fluid, pre-ejaculate, or breast milk, transmitted by congenital method, and transmitted by contaminated needles. The virus infects helper T cells (CD4+ T cells) which are directly or indirectly destroyed, macrophages, and dendritic cells. The infection has symptom diarrhea, has symptom fatigue, has symptom fever, has symptom vaginal yeast infection, has symptom headache, has symptom mouth sores, has symptom muscle aches, has symptom sore throat, and has symptom swollen lymph glands.
Identifier: DOID:526
Synonyms: HIV Infection; HIV Infections; HTLV-III Infection; HTLV III Infections; HTLV-III-LAV Infection; T lymphotropic virus type III infections, human
Parent terms: is a primary immunodeficiency disease; is a Viral Sexually Transmitted Diseases; is a Lentivirus Infections
Child terms with annotated genes: acquired immunodeficiency syndrome (10)
